Organism: Homo sapiens
Source: Harmonizome dataset GO Biological Process Annotations 2015
Set type: biological process

Genes (902):
BMPR2 CCN3 STXBP1 GCK ITGB1 NUAK1 PLCB1 ATP1B2 GNAL LHX1 LYN AFDN TBL2 AOC1 RRP8 KCNH4 CHRNB2 KCNQ5 DLG1 RPS6KA1 SDCBP KCNJ14 CAMKK1 BMP3 VAMP2
KCNQ1 EIF2AK3 FRS2 TXN KCNC3 RYR2 GLRA1 DNAJC5 CACNB1 FGF13 CACNG3 PNOC IFI16 PANX1 SNTG1 CHRNA3 TNFSF18 ATG14 NF1 BHLHA15 BST2 KCNJ16 CACNA1A MYLK2 RPS6KA2
CHRNA9 SNAP25 WNT5A CDC42 GJB1 GABRR2 PMCH AVPR1A VDAC1 DBN1 CCL5 SLC22A2 GJB4 HTR1E APBA1 NGF AVP HOXC11 HIPK2 ENPP5 GRIK3 ACTN2 FGF10 ADCY7 ATP1B1
TBX5 XBP1 BDNF SLC6A11 NEFL PCDHB11 CPEB4 PRKN PICK1 PDK2 SLC6A5 NPY5R CHRNA4 NTSR1 ATG4D CHRNG GRM3 ADORA2B ALB DAP IHH CAMK2B PCDHB14 PMAIP1 KIF1B
P2RX1 CAMK2D POU2F1 GALR3 SLC8A3 TNFAIP6 MAX LHX5 FZD4 ANG KCNN3 PCDHB6 IL7 PRKCG SLC1A2 GABRA5 CCL17 CHRM4 KCNJ9 GRM6 ALDH5A1 SERPINB3 FOXL1 KCNH6 EFNA2
PCDHB13 ADCY6 CNP GATA1 TOLLIP PPFIA3 EFNA1 GABRG2 PDE7B NKX2-1 SIPA1 KCNJ8 NOVA1 IL17C KCNS2 GABRB3 GDF15 CCN5 SYPL1 GALR2 POMC KCNK17 GJB5 PLAT UNC119
KCNAB3 KCNK6 RNF207 KCNJ10 SEMA4F GAD2 DRD2 BRAF GRIN3B GSDMD CCL23 BMP4 CHRNA6 MAP1LC3B2 GABRB2 PPFIA2 IL18 SYN1 TNFRSF11A SLC6A2 CPNE6 RASGRF1 GRIK1 TCF7L2 KCNC2
CHRND LTA CLN3 CCL21 CCL15 GRID1 RRAGA KCNH5 PGR ASIP AKAP5 GJA9 CNIH2 KCNJ11 MYOD1 TPGS1 ADORA2A GJA1 DLGAP3 FGF21 FAT1 KREMEN2 GABRR3 HOXA11 KCNF1
KCNK3 CCN4 RASGRF2 P2RX3 WDR45 LDHA CCL8 NUAK2 ITGB2 MAOA CGA KCNH1 PCDHB5 HSPA5 GRIN2A CACNA1C TRH GRID2 CACNB2 FGF8 HTR1F PLP1 SYT5 OIP5 HES1
SIX1 GNAT3 GJD4 P2RY11 AXL NRXN1 CAMK2A KCNA1 WDFY3 DRD3 SLC38A2 DLL1 ASGR1 PLCB2 PTHLH PRKAA2 FASLG ALDH2 PRKCB FOSL1 PRKACB KCNG4 FOS RIC3 FGF20
GNB1 GJA10 FREM3 SYT1 NBR1 KLF10 SRD5A2 DNAJC15 AP2S1 HCN3 FNIP1 PCSK1 EFNB3 SALL1 EPB41L1 ADCY8 HCN1 GUCA1B SCN1B NMB PANX2 KCNG2 GJC1 FOXA1 FER
HMOX1 GABRG1 ICAM1 P2RX7 DHH CACNB4 DSC2 CBLN1 CEACAM6 GRIN3A ECE2 PCSK9 GDF5 GNB3 CRB1 TGFB2 CD33 SLC38A1 IL3 GABRA6 NPY CCL19 GJC2 GAS2L1 DLG4
UPP1 TXN2 KCNB1 HSPA8 SPRY1 KIF5A GRB2 CD80 TP53 ALS2 KREMEN1 IL17B TNFSF10 NSF SOX9 WRN CHRNA1 HTR3A GPR149 PPARG CCL24 AR APBA3 MAPK1 GABARAPL2
ETV5 KCNJ2 ILRUN MINK1 SSTR1 INSL4 BMP2 SKP2 PCDH8 TSPAN32 BSN SOX8 TH CCL27 GDNF ABCC9 RRAGB PIK3R4 CRH PDYN SLC6A13 GABRA4 SCN5A MBP HOMER1
GHRH GNG7 FGFR3 GNG8 GRIA1 ELAPOR1 ATG4B CREB1 OPRL1 MET EFNA4 GJB6 PCDH1 LRP6 ULK1 INHA ADRA1B SIX3 AP2M1 NAPA CNIH3 SEMA3B PGF PKP4 SIRPG
KCNH3 RAB3A PDGFB FGF14 GABBR1 ESR2 FRAS1 AP2A1 CXCL14 GRIN1 GRIA4 NPFF GABARAP SLC18A2 LHB GPR50 SSTR5 TRHDE GRAP CCL22 GAD1 IL2 GJC3 EGR3 KCNMB2
SQSTM1 LEP PMP22 MAP1LC3A OPTN CTNNB1 INS SLC39A5 WNT9A CCN1 KCNG1 CHRNB1 GPR176 WIPI1 PAFAH1B1 DSPP GATA4 FGF6 GRIP2 TMED1 CHRNB4 PTH PCDHB10 MERTK KCNIP2
FREM2 GJB7 SLC1A3 FGF11 MDM2 GABRB1 KCNK10 LALBA TSHB CD70 KCNH2 ATF4 HTR6 SCN2B COMT ADCY9 ATG2A HIPK1 FCRL2 KCNMA1 XCL1 NAMPT STAC3 MYO5A MAP1LC3C
GNAI1 SLC1A6 NUDT3 SPHK1 GRIK5 CASQ2 HTR7 SLC8A2 GNGT2 CCN2 CHRM2 TSPOAP1 FKBP1B NPFFR1 EIF2AK4 JUN GNG10 DLGAP1 ITGA6 EFNA3 ADCY4 DLG2 GNG4 GJA3 SOX2
CACNA1E GIPC1 EFNB2 LCN2 HCN2 UCN3 KCNH8 P2RX2 GNGT1 GABRA3 ATP1A1 ATP1A3 PDPK1 CAMK2G PPFIA4 RAF1 ASNS KCNJ4 GRIN2D CDKN2B ATXN3 SIRT1 FOXB1 SLC6A12 FOXO1
PRKAA1 CCL20 HMGA2 SHH SSTR2 EDN1 PDGFA CCL16 GABRR1 CACNG2 CXCL5 KCNC4 ADM SLC5A7 KCNMB4 CCL13 GREM1 SNCG CXCL13 CCR1 SYN2 IFNA7 LGR4 KCNJ6 ADRA2C
KCNV2 OPRD1 GJA4 TNC IL26 CXCL10 STX1A CD34 HFE IL36G CORT ATP1A2 DLG3 GABRD GLRB HCRT GRIN2B CXCL11 RRAS LRP5 TUSC2 SLC12A5 RASD2 MAP1LC3B GRIK2
ANK2 PANX3 PCDHB4 RRAGC PIK3C3 DBH SREBF1 KCNK13 PCSK5 ACBD5 WIPI2 NQO1 RIMS1 GJD3 TNFSF9 ATG5 CCL26 FGFR2 CACNB3 RIT2 AGT ADCY3 FREM1 APBA2 INHBB
GLS2 ADAM10 VIPR2 HGF NR5A1 HRH2 UCN2 MYCBPAP PDK4 ATG2B DRD1 MPZL1 RPTOR ADCY2 PTEN GRM4 SH3KBP1 TSPO C1QA KCNK9 AKR1C3 ZYX KCNA7 CCL7 IL22
CHAT ADRA2B CPLX1 RALB WDR45B IL15 GNG5 PCDHB3 AP2A2 LPAR3 SLC8A1 KCNS3 TJP1 TLE5 FGF7 OPRK1 SLC39A4 SLC18A3 UNC13B KCNH7 CXADR HOXA5 NRP1 FGFR1 STAB1
NTF3 KCND3 RAPSN CCN6 TNFSF8 VIPR1 APOE FGF17 SSTR3 MLN TFAP2A UCHL1 IK BECN1 SLC1A1 KCNAB2 CHRNE FBXO22 KCNS1 GNAI2 DOC2A NRXN3 GNG12 ATG7 GNG3
IAPP WNT6 GRIP1 HCN4 GNB2 HIGD1A KCNA3 TP63 ADCY1 MYO6 CD86 GAS6 FGF12 ABAT KCNA4 MYH13 SLC2A1 MTNR1B PCDHB16 OMP KCNA6 PTGIR MYBBP1A SFRP1 IL10
HOXD11 ADCY5 CLSTN3 SEMA5A RPS6KA6 PKP2 KCNA2 S100A9 KCNK4 HTR3B TFAP2C GABRQ KCNJ1 SST TRIP10 NPFFR2 SH2D1A HTR2C FOXA3 SIGLEC6 PPFIA1 IL1B GRIA3 RRAGD KCNJ3
GNG2 NCALD LTB WNT2 EFNB1 UNC13A PCDHB9 CACNG4 KCNG3 KCNQ3 GRIK4 KCNB2 CADPS2 NTN4 CHST4 ADGRG1 SLITRK5 GRM1 WNT1 GJA5 OPRM1 CHRM3 CAMK4 FADS1 PLCB3
GRIA2 USP14 NRXN2 HTR1D KCNN4 IL17A SLC6A1 KCNQ2 LNPEP ASH1L DLGAP2 KCNV1 SMO NODAL PRKACA CHRNB3 KCNN1 AP2B1 BGLAP CHRM1 USP33 FZD1 NMUR2 NFE2 RPS6KA3
KCNK18 GABRA1 CDH8 ANXA9 NPTX2 KCNA5 RNASE4 MPZ GRM7 ASIC2 HAP1 KCNJ15 AQP2 FGF3 MTOR GJD2 FGF16 HTR4 BARX1 NRG1 GNAI3 KCNQ4 DRD5 PYY KCNK2
CACNA1G GJB3 INSL3 SLC1A4 DRD4 ACHE CHRNA5 CTF1 GLUL ATG4C SHC3 TSHR WNT4 PRKCA FZD2 PCDHB2 KCNA10 ADORA1 CRHBP CDK5 IL13 INHBA CMKLR2 KCNJ12 CHRM5
GLRX2 NPTX1 GRIN2C GRM5 ENPEP SNCB DLGAP5 GRM2 CACNG8 CXCL9 IFNA2 SLC6A3 ADRA1A KCNC1 PTGDR2 AMPH EREG CCL3 TEK KCNJ5 AMH IL11 SLC32A1 CARTPT EDN3
AREG GAL3ST4 KCNK16 HILPDA HCRTR1 CXCL6 SIRT2 FGF1 KCND1 SFRP2 DTNA UCP2 CACNA1B KCNN2 HRAS ATG12 PHEX FGF18 KCNK7 TAC1 WNT2B CTSV COL1A1 CCL18 FGF9
ADCYAP1 NTF4 CHRNA2 GRAP2 FGF4 GLS NR4A2 ARHGEF9 UTS2 NDP KCNAB1 ABCC8 KCNMB3 FGFBP1 GATA3 HTR2A KCNMB1 NPBWR1 HDAC6 ADRA1D SNAP91 WNT9B TNRC6A GABRG3 HCRTR2
GNRH1 SSTR4 PPY DLGAP4 AIMP1 AKAP9 ADGRE5 TMOD2 AIF1 ATG4A GJA8 CCR5 GABRA2 HTR1B GABBR2 UNC13C SLC17A7 KCND2 KCNK1 NUDT1 CDKN1A FGFR4 FGF5 BCL2 NPBWR2
CHRNA10 GJB2

Set: cell communication
Any process that mediates interactions between a cell and its surroundings. Encompasses interactions such as signaling or attachment between one cell and another cell, between a cell and an extracellular matrix, or between a cell and any other aspect of its environment. (Gene Ontology, GO_0007154)
Link: http://amigo.geneontology.org/amigo/term/GO:0007154
